GO term: holocytochrome-c synthase activity
Species: Dictyostelium discoideum
Database: Gene Ontology annotations
Description: Catalysis of the reaction: holocytochrome c = apocytochrome c + heme.
Identifier: GO:0004408
Parent terms: is a carbon-sulfur lyase activity; is a catalytic activity, acting on a protein
Aspect: molecular function
Evidence codes: IBA biological aspect of ancestor; IEA electronic annotation; ISS sequence or structural similarity

Genes annotated directly (1):
- cchl (cytochrome c heme-lyase): enables, IEA; ISS; IBA
